GO0050544 arachidonic acid binding
Homo sapiens, miEAA, miRWalk GO mature

microRNAs (15):
- hsa-miR-20b-5p
- hsa-miR-98-5p
- hsa-miR-130a-3p
- hsa-miR-138-5p
- hsa-miR-27b-3p
- hsa-miR-1-3p
- hsa-miR-192-5p
- hsa-miR-375-3p
- hsa-miR-196a-5p
- hsa-miR-215-5p
- hsa-miR-135a-5p
- hsa-miR-92a-3p
- hsa-miR-130b-3p
- hsa-miR-199a-5p
- hsa-miR-125b-5p
